Organism: Bos taurus
Source: Gene Ontology annotations
Aspect: molecular function
Evidence codes: IBA biological aspect of ancestor; IEA electronic annotation; ISS sequence or structural similarity

Genes annotated directly (2):
- DCT: enables, IEA; IBA; ISS
- MIF (macrophage migration inhibitory factor): enables, IEA; ISS

GO term: dopachrome isomerase activity
Catalysis of the reaction: L-dopachrome = 5,6-dihydroxyindole-2-carboxylate.
Identifier: GO:0004167
Synonyms: dopachrome delta-isomerase activity
Parent terms: is a intramolecular oxidoreductase activity, transposing C=C bonds
